GO term: ferric-chelate reductase (NADPH) activity
Species: Pseudomonas aeruginosa PAO1
Database: Gene Ontology annotations
Description: Catalysis of the reaction: 2 a Fe(II)-siderophore + NADP+ + H+ = 2 a Fe(III)-siderophore + NADPH.
Identifier: GO:0052851
Synonyms: ferric reductase, NADPH-dependent activity
Parent terms: is a ferric-chelate reductase activity
Aspect: molecular function
Evidence codes: IBA biological aspect of ancestor

Genes annotated directly (1):
- PA2033 (hypothetical protein): enables, IBA
